Congenital non-bullous ichthyosiform erythroderma ORPHA:79394
Homo sapiens, Enrichr library Orphanet Augmented 2021

Set type: genes associated with a disease
Resource: http://www.orphadata.org/

Genes (105):
ABCA12, ADGRF4, ALDH3B2, ALOX12B, ALOXE3, BNIPL, BPIFC, CALML3, CALML5, CAPNS2, CARD18, CDSN, CERS3, CLCA2, CRCT1, DSG1, DSG3, FAM25A, FAM25BP, FAM25C, FAM25G, FGFBP1, FOXN1, GJB4, GJB5,
GPR87, GRHL3, IGFL1, IL20RB, IL36G, IL36RN, IL38, IVL, KLK5, KLK7, KLK8, KLK9, KPLCE, KPRP, KRT14, KRT16, KRT16P6, KRT2, KRT5, KRT6A, KRT6B, KRT6C, KRT77, KRT78, KRTDAP,
LCE1A, LCE1B, LCE1C, LCE1D, LCE1E, LCE1F, LCE2B, LCE2C, LCE2D, LCE3D, LCE3E, LCE5A, LCE6A, LGALS7, LGALS7B, LIPK, LORICRIN, LY6D, LY6G6C, LYPD3, NIPAL4, PGLYRP3, PGLYRP4, PLA2G2F, PLA2G4E,
PNLIPRP3, PNPLA1, RAET1L, RNASE7, RPTN, S100A7, SACK1C, SBSN, SCEL, SDR9C7, SERPINB12, SERPINB13, SERPINB3, SERPINB5, SFN, SLC39A2, SLURP1, SPRR1A, SPRR1B, SPRR2A, SPRR2B, SPRR2D, SPRR2E, SPRR2G, SPRR4,
SULT2B1, TGM1, TMPRSS11F, TRIM29, WFDC5
